Disease: Allergy to peanuts
Species: Homo sapiens
Database: DisGeNET, all sources
UMLS: C0559470
Class: Disease or Syndrome

Score 0.3 or more (1):
- AHR (aryl hydrocarbon receptor)

Score below 0.1, mostly text-mined (35):
HLA-DRB1 FLG RBM45 AAVS1 CRX ATN1 HLA-DOA HLA-DPB1 HLA-DQA1 HLA-DQB1 IL1A IL1B IL2 IL2RA IL5 IL9 IL10 IL13 ITGA6 ISG20 LAG3 MMP12 MMP13 RPGR STAT6
SKAP1 IQCE CTNNA3 ANGPT4 WDR11 EMSY EXOC4 ADGB ARHGAP24 IL33
